# monolayer-surrounded lipid storage body

Organism: Homo sapiens
Source: Harmonizome dataset COMPARTMENTS Text-mining Protein Localization Evidence Scores
Set type: cellular component
Association: protein-cellular component associations from automated text-mining of biomedical literature
Measurement: association by text-mining

A subcellular organelle of plant cells surrounded by 'half-unit' or a monolayer membrane instead of the more usual bilayer. The storage body has a droplet of triglyceride surrounded by a monolayer of phospholipids, interacting with the triglycerides and the hydrophilic head groups facing the cytosol, and containing major protein components called oleosins. (Gene Ontology, GO_0012511)

Genes (32):
CCNF, NSL1, PNPLA2, SNX3, LOX, ADGRL1, TIMM17A, GPAT4, AANAT, FGF10, SOD1, CES1, PNLIP, ACP3, PHB2, EXO1, ACP2, PRDX6, NME3, NME4, ELOVL5, GH1, SCD, TPI1, LATS1,
PC, FANCD2, NME2, SDF4, G6PC1, PPIG, ALB
